GO0048660 regulation of smooth muscle cell proliferation
Mus musculus, miEAA, miRWalk GO mature

microRNAs (10):
mmu-miR-106b-5p, mmu-miR-124-3p, mmu-miR-17-5p, mmu-miR-200a-3p, mmu-miR-20a-5p, mmu-miR-210-3p, mmu-miR-24-3p, mmu-miR-324-3p, mmu-miR-362-5p, mmu-miR-9-5p
